Organism: Drosophila melanogaster
Source: Gene Ontology annotations
Aspect: molecular function
Evidence codes: IBA biological aspect of ancestor; IEA electronic annotation

Genes annotated directly (1):
- CG8891 (uncharacterized protein): enables, IEA; IBA

GO term: ITP diphosphatase activity
Catalysis of the reaction: ITP + H2O = IMP + H+ + diphosphate.
Identifier: GO:0036220
Synonyms: inosine-5'-triphosphate pyrophosphohydrolase activity; ITP pyrophosphatase activity
Parent terms: is a nucleoside triphosphate diphosphatase activity
